ER lumen protein retrieval receptor activity
Rattus norvegicus, Gene Ontology annotations

Binding to an endoplasmic reticulum (ER) retention sequence, a short stretch of amino acids found in a protein that acts as a signal to retain the protein within the ER.

Identifier: GO:0046923
Synonyms: endoplasmic reticulum retention sequence binding
Parent terms: is a signal sequence receptor activity
Aspect: molecular function
Evidence codes: IBA biological aspect of ancestor; IEA electronic annotation; ISO sequence orthology; ISS sequence or structural similarity

Genes annotated directly (4):
- Cemip (cell migration inducing hyaluronidase 1): enables, ISS; IEA; ISO
- Kdelr3 (KDEL endoplasmic reticulum protein retention receptor 3): enables, IEA; IBA; ISO
- Kdelr1 (KDEL endoplasmic reticulum protein retention receptor 1): enables, IEA; ISS; IBA; ISO
- Kdelr2 (KDEL endoplasmic reticulum protein retention receptor 2): enables, IEA; ISS; IBA; ISO
